# nuclear type mitochondrial complex I deficiency 32

Organism: Danio rerio
Source: Alliance of Genome Resources disease annotations
Evidence codes: IEA electronic annotation

A nuclear type mitochondrial complex I deficiency that has material basis in homozygous or compound heterozygous mutation in the NDUFB8 gene on chromosome 10q24.31.

Associated genes (1):
- ndufb8 (NADH:ubiquinone oxidoreductase subunit B8): implicated via orthology, IEA based on NDUFB8 (Hsa)

Identifier: DOID:0112080
Synonyms: MC1DN32; NDUFB8-RELATED CONDITION
Parent terms: is a autosomal recessive disease; is a nuclear type mitochondrial complex I deficiency
